Gene list: Arachidonic Acid
Species: Homo sapiens
Database: Enrichr library PhenGenI Association 2021
Set type: genes mapped to variants associated with a trait
Resource: https://www.ncbi.nlm.nih.gov/gap/phegeni

Genes (21):
MIR302E RPS19P5 CHST11 RBMXL2 RPL7AP12 THAP12P2 FADS1 SLC22A16 DAB1 RPSAP19 FADS2 YJU2B CACNA1A RPL8P3 ADRA1D RPS27AP11 VGLL3 PAQR9 MYRF PPIAP7 SOCS5P5
